# PMC3916389-ppat.1003904.s009.xlsx-Sheet1-HSF1-Regulated Genes Upregulated During VACV Infection - Filone Et Al HSF1

Organism: Homo sapiens
Source: Enrichr library Rummagene transcription factors
Set type: gene sets mined from supplementary tables of open-access papers
Resource: https://rummagene.com/

Genes (36):
- ABHD3 (abhydrolase domain containing 3, phospholipase)
- ABTB2 (ankyrin repeat and BTB domain containing 2)
- AHSA1 (activator of HSP90 ATPase activity 1)
- BAG3 (BAG cochaperone 3)
- CACYBP (calcyclin binding protein)
- CAP2 (cyclase associated actin cytoskeleton regulatory protein 2)
- CHORDC1 (cysteine and histidine rich domain containing 1)
- DNAJA1 (DnaJ heat shock protein family (Hsp40) member A1)
- DNAJB1 (DnaJ heat shock protein family (Hsp40) member B1)
- DNAJB2 (DnaJ heat shock protein family (Hsp40) member B2)
- DNAJB6 (DnaJ heat shock protein family (Hsp40) member B6)
- FKBP4 (FKBP prolyl isomerase 4)
- HSP90AA1 (heat shock protein 90 alpha family class A member 1)
- HSP90AA4P (heat shock protein 90 alpha family class A member 4, pseudogene)
- HSP90AB1 (heat shock protein 90 alpha family class B member 1)
- HSP90AB3P (heat shock protein 90 alpha family class B member 3, pseudogene)
- HSPA1A (heat shock protein family A (Hsp70) member 1A)
- HSPA1B (heat shock protein family A (Hsp70) member 1B)
- HSPA1L (heat shock protein family A (Hsp70) member 1 like)
- HSPA4 (heat shock protein family A (Hsp70) member 4)
- HSPA4L (heat shock protein family A (Hsp70) member 4 like)
- HSPA8 (heat shock protein family A (Hsp70) member 8)
- HSPB1 (heat shock protein family B (small) member 1)
- HSPE1 (heat shock protein family E (Hsp10) member 1)
- HSPH1 (heat shock protein family H (Hsp110) member 1)
- ID1 (inhibitor of DNA binding 1)
- IL6R (interleukin 6 receptor)
- JMJD6 (jumonji domain containing 6, arginine demethylase and lysine hydroxylase)
- KLHL25 (kelch like family member 25)
- MRPL18 (mitochondrial ribosomal protein L18)
- PDZD2 (PDZ domain containing 2)
- SERPINH1 (serpin family H member 1)
- STIP1 (stress induced phosphoprotein 1)
- TCP1 (t-complex 1)
- USPL1 (ubiquitin specific peptidase like 1)
- ZC3HAV1 (zinc finger CCCH-type containing, antiviral 1)

Study: PMC3916389
